Gene list: Quadriplegia
Species: Homo sapiens
Database: Harmonizome dataset CTD Gene-Disease Associations
Link: http://ctdbase.org/detail.go?type=disease&acc=MESH:D011782
Set type: disease
Association: gene-disease associations by manual literature curation
Measurement: association by literature curation

Genes (100):
- PMP22 (peripheral myelin protein 22)
- TNF (tumor necrosis factor)
- IL6 (interleukin 6)
- CASP3 (caspase 3)
- POMC (proopiomelanocortin)
- CAT (catalase)
- BAX (BCL2 associated X, apoptosis regulator)
- ABCB1 (ATP binding cassette subfamily B member 1)
- FOS (Fos proto-oncogene, AP-1 transcription factor subunit)
- IL1B (interleukin 1 beta)
- FAS (Fas cell surface death receptor)
- CYP3A4 (cytochrome P450 family 3 subfamily A member 4)
- CCL2 (C-C motif chemokine ligand 2)
- CXCL8 (C-X-C motif chemokine ligand 8)
- BCL2 (BCL2 apoptosis regulator)
- S100A9 (S100 calcium binding protein A9)
- JUN (Jun proto-oncogene, AP-1 transcription factor subunit)
- THBS1 (thrombospondin 1)
- BCL2L1 (BCL2 like 1)
- VCAM1 (vascular cell adhesion molecule 1)
- IFNG (interferon gamma)
- SGK1 (serum/glucocorticoid regulated kinase 1)
- F3 (coagulation factor III, tissue factor)
- CDKN1A (cyclin dependent kinase inhibitor 1A)
- ABCC4 (ATP binding cassette subfamily C member 4 (PEL blood group))
- F2 (coagulation factor II, thrombin)
- SLC22A1 (solute carrier family 22 member 1)
- TIMP1 (TIMP metallopeptidase inhibitor 1)
- VEGFA (vascular endothelial growth factor A)
- HSPA8 (heat shock protein family A (Hsp70) member 8)
- HMOX1 (heme oxygenase 1)
- HTR3A (5-hydroxytryptamine receptor 3A)
- MAPK1 (mitogen-activated protein kinase 1)
- ICAM1 (intercellular adhesion molecule 1)
- S100A8 (S100 calcium binding protein A8)
- DUSP1 (dual specificity phosphatase 1)
- HIF1A (hypoxia inducible factor 1 subunit alpha)
- EGR1 (early growth response 1)
- CASP8 (caspase 8)
- RGS4 (regulator of G protein signaling 4)
- DDIT3 (DNA damage inducible transcript 3)
- NFKBIA (NFKB inhibitor alpha)
- AGT (angiotensinogen)
- RELA (RELA proto-oncogene, NF-kB subunit)
- ABCB11 (ATP binding cassette subfamily B member 11)
- MAPK14 (mitogen-activated protein kinase 14)
- GNAO1 (G protein subunit alpha o1)
- GSK3B (glycogen synthase kinase 3 beta)
- CTNNB1 (catenin beta 1)
- MAPK3 (mitogen-activated protein kinase 3)
- NFE2L1 (NFE2 like bZIP transcription factor 1)
- NOS2 (nitric oxide synthase 2)
- GADD45A (growth arrest and DNA damage inducible alpha)
- MYC (MYC proto-oncogene, bHLH transcription factor)
- PRKCA (protein kinase C alpha)
- CDKN1B (cyclin dependent kinase inhibitor 1B)
- MKNK2 (MAPK interacting serine/threonine kinase 2)
- HPGD (15-hydroxyprostaglandin dehydrogenase)
- IL10 (interleukin 10)
- AKT1 (AKT serine/threonine kinase 1)
- NR1I2 (nuclear receptor subfamily 1 group I member 2)
- CYP2C8 (cytochrome P450 family 2 subfamily C member 8)
- FGF2 (fibroblast growth factor 2)
- GCLC (glutamate-cysteine ligase catalytic subunit)
- SERPINE1 (serpin family E member 1)
- TUBA4A (tubulin alpha 4a)
- ALB (albumin)
- CHRNA4 (cholinergic receptor nicotinic alpha 4 subunit)
- MAOB (monoamine oxidase B)
- EDN1 (endothelin 1)
- CXCL10 (C-X-C motif chemokine ligand 10)
- TGFB1 (transforming growth factor beta 1)
- PTGS1 (prostaglandin-endoperoxide synthase 1)
- EDNRB (endothelin receptor type B)
- TGFB2 (transforming growth factor beta 2)
- IL4 (interleukin 4)
- ATF3 (activating transcription factor 3)
- TP53 (tumor protein p53)
- UGT1A1 (UDP glucuronosyltransferase family 1 member A1)
- MAPK8 (mitogen-activated protein kinase 8)
- SOD2 (superoxide dismutase 2)
- ABCC1 (ATP binding cassette subfamily C member 1 (ABCC1 blood group))
- BTG2 (BTG anti-proliferation factor 2)
- PARP1 (poly(ADP-ribose) polymerase 1)
- EPRS1 (glutamyl-prolyl-tRNA synthetase 1)
- UGT1A6 (UDP glucuronosyltransferase family 1 member A6)
- DNAJC5 (DnaJ heat shock protein family (Hsp40) member C5)
- ACE (angiotensin I converting enzyme)
- SLC22A7 (solute carrier family 22 member 7)
- FOSL2 (FOS like 2, AP-1 transcription factor subunit)
- SCG2 (secretogranin II)
- REN (renin)
- NOS1 (nitric oxide synthase 1)
- PER2 (period circadian regulator 2)
- TENT5C (terminal nucleotidyltransferase 5C)
- NR4A1 (nuclear receptor subfamily 4 group A member 1)
- CYP1A2 (cytochrome P450 family 1 subfamily A member 2)
- PDYN (prodynorphin)
- CX3CL1 (C-X3-C motif chemokine ligand 1)
- NR3C1 (nuclear receptor subfamily 3 group C member 1)
